# abnormal spinal cord lateral motor column morphology

Organism: Mus musculus
Source: Mouse Genome Informatics, Mammalian Phenotype annotations of single-gene genotypes

any structural anomaly of the subclasses of motor neurons which innervate muscles in the limb; motor neurons in the lateral motor column are further organized into pools, each of which innervates a specific muscle in the limb

Genes whose perturbation gives this phenotype (4):
- Afg3l2 (AFG3-like AAA ATPase 2): Afg3l2<par>/Afg3l2<par> PMID:8642395
- Arhgap36 (Rho GTPase activating protein 36): Arhgap36<em1Seul>/Arhgap36<em1Seul> PMID:31305241
- Gdnf (glial cell line derived neurotrophic factor): Gdnf<tm1Rosl>/Gdnf<tm1Rosl> PMID:12372284
- Gfra1 (glial cell line derived neurotrophic factor family receptor alpha 1): Gfra1<tm1Rosl>/Gfra1<tm1Rosl> PMID:12372284

Identifier: MP:0009684
Synonyms: abnormal LMC morphology
Parent terms: is a abnormal spinal cord motor column morphology
